Organism: Homo sapiens
Source: Enrichr library PheWeb 2019
Set type: genes mapped to variants associated with a trait
Resource: http://pheweb.sph.umich.edu/

Genes (21):
- LAMA4 (laminin subunit alpha 4)
- GABRB3 (gamma-aminobutyric acid type A receptor subunit beta3)
- BRINP3 (BMP/retinoic acid inducible neural specific 3)
- KCNQ3 (potassium voltage-gated channel subfamily Q member 3)
- GSTA5 (glutathione S-transferase alpha 5)
- PAPOLA (poly(A) polymerase alpha)
- AGXT2 (alanine--glyoxylate aminotransferase 2)
- KLHL1 (kelch like family member 1)
- ZDHHC20 (zDHHC palmitoyltransferase 20)
- CACNA1A (calcium voltage-gated channel subunit alpha1 A)
- ZNF780A (zinc finger protein 780A)
- ATP2B2 (ATPase plasma membrane Ca2+ transporting 2)
- ELOVL6 (ELOVL fatty acid elongase 6)
- WWC2 (WW and C2 domain containing 2)
- RSPO2 (R-spondin 2)
- HYCC1 (hyccin PI4KA lipid kinase complex subunit 1)
- MICU2 (mitochondrial calcium uptake 2)
- WSCD2 (WSC domain sialate O sulfotransferase 2)
- PALLD (palladin, cytoskeletal associated protein)
- PRICKLE1 (prickle planar cell polarity protein 1)
- CHD1 (chromodomain helicase DNA binding protein 1)

Set: Antepartum hemorrhage, abruptio placentae, and placenta previa
